# MCF7 Cytosol C3 30609389

Organism: Homo sapiens
Source: Enrichr library SubCell BarCode
Set type: proteins located in a subcellular compartment
Resource: http://www.subcellbarcode.org/

Genes (117):
ACAP2 AHSA1 ARFGAP2 ARFGAP3 ARFGEF1 ARHGAP35 ARHGEF10L ARMC6 ARMC9 ATG2B ATG5 BCAS3 BZW2 C7orf25 CARD14 CDAN1 CDC123 CEP41 CHKA CHM CHUK CTU2 DCLK1 DIAPH1 DIAPH2
DNM1 DNM2 DPH6 EEF1AKMT1 ELP1 ELP4 ETF1 FBXL16 FBXO9 FCSK GAPVD1 GAREM1 GCN1 GLMN GPN1 HEATR6 INPPL1 IPO4 IRAK1 IRAK4 KIF11 KIF5C KIFAP3 KIFBP KLC2
LPIN3 LRRC58 LRSAM1 LYPLA2 MALT1 MAP3K4 MAP3K7 MICAL1 MSTO1 NFATC2 NFKB1 NFKB2 NIBAN2 OSBPL2 OTULIN OXR1 OXSR1 PCTP PDPK1 PHGDH PI4KB PIK3R1 PITPNB PMVK PPP2R5D
PPP3CB PPP4R1 PREX1 PRUNE1 RABGAP1L RAP1GAP RAPH1 RASA1 RBCK1 REL RELB RHEB RIGI RIPK2 RNASEL RPS6KA1 RWDD2B SASH1 SH3BP1 SH3GLB2 SKA1 SKA2 SOS1 SRR STAT1
STK39 SULT2B1 TBC1D16 TBC1D2 TBC1D2B TLN1 TMEM102 TNIP1 TRIM47 TRIP6 TTC27 TUBA1C UBE3B USP24 VIPAS39 VTA1 ZC3H12A
